# GTPBP1

Organism: Homo sapiens
Source: miEAA, NPInter precursor

microRNAs (3):
- hsa-mir-107
- hsa-mir-29c
- hsa-mir-6838
